Organism: Homo sapiens
Source: ChEA3 tissue library, lymphatic
Content: genes co-expressed with the factor in samples of this tissue

Co-expressed genes (300):
SALL3, SAGE2P, GRXCR1, RP11-447H19.2, VN1R69P, REXO1L6P, YPEL5P3, RP11-272P10.3, LUZP4, AKIRIN1P1, CUL4AP1, FAM166AP2, ATOH1, C2orf69P3, UNCX, OR4C13, RP11-551G24.3, SOD2P1, RP4-792G4.3, AC104131.1, RP11-321E2.7, DYNLL1P1, RP11-568G20.2, AC004022.8, NEUROD4,
AL356806.3, RP11-321E2.9, CTC-575C13.4, AL357140.1, MTND1P35, UBE2V1P11, AC136352.2, CRIPTOP2, MTND5P8, RP3-481A17.1, ZNF859P, RP11-321E2.8, OR4D9, SOX1, RP11-311D14.1, AC092568.1, CCER2, RP5-837M10.1, AK4P6, C18orf63, VTI1BP4, ADAM24P, HMGB1P46, RP11-713C19.2, XPOTP1,
OSBPL9P2, MTCO1P21, USH2A, SGO1P1, RP1-136J15.5, KCTD9P3, RP1-203P18.1, PAICSP4, OR7C1, AP000361.2, CBLL2, SHC1P1, RP11-552O4.2, POU4F2, RPL18AP15, GAPDHP24, CEACAMP11, RP11-25J3.2, RP11-249L21.4, CICP9, SHISAL2B, KCNJ18, KCND2, RP11-560B16.5, CLK2P1,
IRX2, EZH2P1, SEZ6L, FAM90A17, ZNF536, AC009948.7, KCNMB3P1, RP11-234A1.1, RAC1P4, RPS3AP39, ZNF479, RP11-656G20.1, BARHL1, PTTG3P, RP11-65E22.2, CDK5R2, PSAPL1, RAX, SNRPD2P1, RP11-666O2.4, TFAP2B, SLC31A1P1, SPMAP2, SKA2P1, MTND3P22,
RP6-159A1.2, ACTL6B, CELF3, HNRNPH1P3, BCRP7, KRT18P20, DNAJB3P, ZMAT4, THAP12P1, BRAFP1, MTCO3P43, CTC-441N14.4, ELOA3BP, RBFOX1, RP11-697H10.1, AC016734.2, RP11-301G23.1, DUX4L32, RP11-211A18.2, SLITRK1, RP11-20I20.1, SINHCAFP2, NACA2, SPATA46, LRTM2,
TMEM25, ESRRG, RP13-638C3.6, YWHAEP5, PCDH8, RP4-614C10.1, FDPSP2, CHCHD2P6, PRDX1P1, TCP10L3, POLR3DP1, ASIC4, MSI1, AC005477.1, HEPACAM2, RP13-492C18.2, RP11-160C18.2, RP1-4G17.5, PKIB, ADAM11, SSX9P, ISL1, TPI1P1, PANX3, PCDHB18P,
RPS3AP34, USH1G, TTLL8, HNRNPCP6, EIF4BP2, RP1-99E18.2, CEACAMP10, LDHAL6FP, ZIM2, ELAVL3, PCNPP5, RP1-179P9.3, CHST9, KLHL10, HMGB1P11, CD164L2, INSM1, BCO1, SLC13A1, SYT8, PSG6, BEST2, YWHAZP4, SEMA3E, AQP10,
SLC47A2, KRT36, PBOV1, CNPY1, RP11-475E11.9, CYCSP48, CYP2D8P, RP11-101E3.5, PCLO, SLC8A2, FCN2, TMEM253, AHCYP4, RP11-240E2.2, CRHR2, LMOD2, TAC3, RCOR2, RPL7P11, RP11-404F10.6, SPHAR, RPS2P48, IGFBPL1, RP11-529F4.1, AC021106.1,
MTATP6P26, DPY19L2P1, PHB1P5, ZNF676, MC2R, CFAP61, YBX1P1, ATRNL1, NANOGP1, MSH4, RP11-79L9.2, POU5F1P4, DPP10, HMGN2P3, NPM1P35, ELAVL4, DBF4P1, NRXN1, ATP2B3, FEM1A, GRM8, NOTUM, STK32A, ATF4P3, PTPRQ,
CNTNAP5, YWHAZP2, RGS8, SPDYE7P, ALLC, NHLH1, RRM2P3, SERINC4, KCNQ2, CHEK2P2, C12orf56, AC104057.1, SHC3, RP11-886H22.1, RP11-488L18.1, CCDC187, RP11-369K16.1, DPPA4, DLX4, ZPR1P1, PSG9, KLF2P4, REPS1, SPATA2P1, TMEM215,
KCNH6, TTL, ACRV1, RPH3A, MYO15A, SRRM3, RP11-360O19.5, AC234582.1, ACAN, HNRNPA1P15, ADGRA1, PSG1, PDIA2, HTR1F, POU3F2, KCNH7, CCNL1, TUBB8, AC145141.1, SSXP10, PCDHB12, UNC79, VWC2, NUFIP1P1, DACH1,
SMIM18, AC000095.9, TMEM240, RP11-522B15.6, CAVIN4, RP11-20I23.1, ASB11, RP11-110J1.2, MYT1L, SPTBN4, TUBAP2, MCOLN3, CPNE6, HINT3, COL22A1, H4C12, TRIM45, ADCYAP1, KCNB2, PCSK2, TEKT2, AQP4, MTCO1P22, CELSR2, CLEC18C

Transcription factor: POU1F1 (POU class 1 homeobox 1)
